Organism: Mus musculus
Source: Gene Ontology annotations
Aspect: biological process
Evidence codes: ISO sequence orthology

Genes annotated directly (3):
- Ugt1a8 (UDP glucuronosyltransferase 1 family, polypeptide A8): involved in, ISO
- Pon3 (paraoxonase 3): involved in, ISO
- Ugt1a7c (UDP glucuronosyltransferase 1 family, polypeptide A7C): involved in, ISO

GO term: coumarin catabolic process
The chemical reactions and pathways resulting in the breakdown of coumarins, compounds derived from the phenylacrylic skeleton of cinnamic acids.
Identifier: GO:0046226
Synonyms: coumarin breakdown; coumarin catabolism; coumarin degradation
Parent terms: is a coumarin metabolic process; is a phenylpropanoid catabolic process
